Organism: Canis lupus familiaris
Source: Gene Ontology annotations
Aspect: biological process
Evidence codes: IBA biological aspect of ancestor; IEA electronic annotation

Genes annotated directly (1):
- USF3 (upstream transcription factor family member 3): involved in, IBA; IEA

Genes annotated directly: involved in, IEA (19):
DSG2, EPHA4, FBXO11, FOXA1, FOXA2, GSK3B, IL17RD, KAT8, MAD2L2, PPP2CA, PTEN, SDHAF2, SFRP1, SFRP2, SPRED1, SPRED2, SPSB3, VASN, ZNF750

Further genes annotated to more specific terms (2):
TGFB2, NOG

GO term: negative regulation of epithelial to mesenchymal transition
Any process that decreases the rate, frequency, or extent of epithelial to mesenchymal transition. Epithelial to mesenchymal transition where an epithelial cell loses apical/basolateral polarity, severs intercellular adhesive junctions, degrades basement membrane components and becomes a migratory mesenchymal cell.
Identifier: GO:0010719
Parent terms: is a regulation of epithelial to mesenchymal transition; is a negative regulation of cell differentiation; is a negative regulation of multicellular organismal process
Regulates: negatively regulates epithelial to mesenchymal transition
Child terms with annotated genes: negative regulation of cardiac epithelial to mesenchymal transition (2)
